# BAY-876

Organism: Homo sapiens
Source: Probes & Drugs

Targets (8):
- SLC2A4 (solute carrier family 2 member 4): biochemical pActivity 6.57; cellular pActivity 6.54
- PTGER4 (prostaglandin E receptor 4): biochemical pActivity 5.95
- SLC2A3 (solute carrier family 2 member 3): biochemical pActivity 5.8; cellular pActivity 5.55
- SLC2A1 (solute carrier family 2 member 1): inhibitor; biochemical pActivity 8.7; cellular pActivity 7.6
- SLC2A2 (solute carrier family 2 member 2): biochemical pActivity 5.03; cellular pActivity 4.97
- ADORA3 (adenosine A3 receptor): biochemical pActivity 5.94
- HRH1 (histamine receptor H1): biochemical pActivity 5.0
- HRH2 (histamine receptor H2): biochemical pActivity 5.09
